GO term: diacylglycerol catabolic process
Species: Xenopus tropicalis
Database: Gene Ontology annotations
Description: The chemical reactions and pathways resulting in the breakdown of diacylglycerol, a glyceride in which any two of the R groups (positions not specified) are acyl groups while the remaining R group can be either H or an alkyl group.
Identifier: GO:0046340
Synonyms: diacylglycerol breakdown; diacylglycerol catabolism; diacylglycerol degradation; diglyceride catabolism
Parent terms: is a diacylglycerol metabolic process; is a acylglycerol catabolic process
Aspect: biological process
Evidence codes: IBA biological aspect of ancestor

Genes annotated directly (2):
- dagla (diacylglycerol lipase, alpha): involved in, IBA
- daglb (diacylglycerol lipase, beta): involved in, IBA
